GO term: glyoxal metabolic process
Species: Mus musculus
Database: Gene Ontology annotations
Description: The chemical reactions and pathways involving glyoxal.
Identifier: GO:1903189
Synonyms: glyoxal metabolism
Parent terms: is a aldehyde metabolic process
Child terms with annotated genes: glyoxal catabolic process (1)
Aspect: biological process
Evidence codes: IBA biological aspect of ancestor; IDA direct assay; IEA electronic annotation; ISO sequence orthology

Genes annotated directly (1):
- Park7 (Parkinson disease (autosomal recessive, early onset) 7): involved in, IDA PMID:22523093; IBA; IEA; ISO
